NONHSAG027123
Homo sapiens, miEAA, NPInter mature

microRNAs (5):
hsa-miR-1306-3p, hsa-miR-329-3p, hsa-miR-362-5p, hsa-miR-371a-3p, hsa-miR-7-2-3p
